Organism: Homo sapiens
Source: DisGeNET, all sources
Class: Disease or Syndrome

Score 0.3 or more (1):
RPE65

Score below 0.1, mostly text-mined (6):
- RPE (ribulose-5-phosphate-3-epimerase)
- SYMPK (symplekin scaffold protein)
- SPHK1 (sphingosine kinase 1)
- PRDX6 (peroxiredoxin 6)
- CILK1 (ciliogenesis associated kinase 1)
- PBK (PDZ binding kinase)

Disease: LEBER CONGENITAL AMAUROSIS, TYPE II (disorder)
UMLS: C1859844
